# removal of superoxide radicals

Organism: Arabidopsis thaliana
Source: Gene Ontology annotations
Aspect: biological process
Evidence codes: IBA biological aspect of ancestor; IC inferred by curator; IEA electronic annotation; IMP mutant phenotype

Any process, acting at the cellular level, involved in removing superoxide radicals (O2-) from a cell or organism, e.g. by conversion to dioxygen (O2) and hydrogen peroxide (H2O2).

Genes annotated directly (8):
- FSD1 (Fe superoxide dismutase 1): acts upstream of or within, IC PMID:2263641
- PAP1: acts upstream of or within, IMP PMID:15834789
- MSD1 (manganese superoxide dismutase 1): acts upstream of or within, IC PMID:9765550
- CSD3 (copper/zinc superoxide dismutase 3): acts upstream of or within, IC PMID:9765550 | involved in, IBA
- CSD2 (copper/zinc superoxide dismutase 2): acts upstream of or within, IC PMID:9765550 | involved in, IBA
- CSD1 (copper/zinc superoxide dismutase 1): acts upstream of or within, IC PMID:9765550 | involved in, IBA
- CCS (copper chaperone for SOD1): involved in, IBA
- FSD3 (Fe superoxide dismutase 3): acts upstream of or within, IC PMID:9765550

Genes annotated directly: involved in, IEA (7):
- AT3G56350 (Iron/manganese superoxide dismutase family protein)
- AT2G46320 (Mitochondrial substrate carrier family protein)
- NTRA (NADPH-dependent thioredoxin reductase A)
- NTRB (NADPH-dependent thioredoxin reductase B)
- NTRC (NADPH-dependent thioredoxin reductase C)
- FSD2 (Fe superoxide dismutase 2)
- MTM1

Identifier: GO:0019430
Synonyms: cellular detoxification of superoxide radicals; removal of O2-; removal of oxygen free radicals
Parent terms: is a superoxide metabolic process; is a cellular oxidant detoxification; part of cellular response to superoxide
